# myofibrillar myopathy

Organism: Rattus norvegicus
Source: Rat Genome Database disease ontology annotations
Evidence codes: ISO sequence orthology

A myopathy that is characterized by slowly progressive muscle weakness that can involve both proximal muscles and distal muscles.

Genes annotated directly (13):
- Bag3 (BAG cochaperone 3): ISO from CTD
- Bicd2 (BICD cargo adaptor 2): ISO from ClinVar PMID:23664116
- Des (desmin): ISO from ClinVar PMID:14724127; ISO from CTD PMID:20718792
- Dnm2 (dynamin 2): ISO from ClinVar PMID:25741868
- Dnmt1 (DNA methyltransferase 1): ISO from ClinVar PMID:17576681
- Gyg1 (glycogenin 1): ISO from ClinVar PMID:17576681
- Hspb8 (heat shock protein family B (small) member 8): ISO from ClinVar PMID:25741868
- Ky (kyphoscoliosis peptidase): ISO from CTD
- Lama2 (laminin subunit alpha 2): ISO from ClinVar PMID:28492532
- Ldb3 (LIM domain binding 3): ISO from CTD; ISO from ClinVar PMID:28492532
- Pyroxd1 (pyridine nucleotide-disulphide oxidoreductase domain 1): ISO from CTD
- Scn11a (sodium voltage-gated channel alpha subunit 11): ISO from ClinVar PMID:25741868
- Syne1 (spectrin repeat containing nuclear envelope protein 1): ISO from ClinVar PMID:25741868

Further genes annotated to more specific terms (12):
- Svil (supervillin)
- Cryab (crystallin, alpha B)
- Unc45b (unc-45 myosin chaperone B)
- Ttn (titin)
- Flnb (filamin B)
- Myot (myotilin)
- Fars2 (phenylalanyl-tRNA synthetase 2, mitochondrial)
- Chchd10 (coiled-coil-helix-coiled-coil-helix domain containing 10)
- Gtf3c5 (general transcription factor IIIC subunit 5)
- Sftpc (surfactant protein C)
- Myl2 (myosin light chain 2)
- Flnc (filamin C)

Identifier: DOID:0080307
Synonyms: myofibrillar myopathies
Parent terms: is a congenital structural myopathy; is a myopathy
Child terms with annotated genes: infantile-onset myofibrillar myopathy 12 with cardiomyopathy (2); myofibrillar myopathy 13 with rimmed vacuoles (1); myofibrillar myopathy 1 (5); adult-onset myofibrillar myopathy 2A (1); myofibrillar myopathy 3 (2); myofibrillar myopathy 4 (1); myofibrillar myopathy 5 (2); myofibrillar myopathy 6 (1); myofibrillar myopathy 7 (1); myofibrillar myopathy 8 (1); infantile-onset myofibrillar myopathy-2B (1); myofibrillar myopathy 11 (1); myofibrillar myopathy 9 (1); myofibrillar myopathy 10 (1)
